Disease: Vitreous Hemorrhage
Species: Homo sapiens
Database: Rat Genome Database disease ontology annotations
Description: Hemorrhage into the VITREOUS BODY.
Identifier: DOID:9007302
Synonyms: Vitreous Hemorrhages
Parent terms: is a Eye Hemorrhage; is a vitreous disease
Evidence codes: IAGP association of genotype and phenotype

Genes annotated directly (3):
- SETD5 (SET domain containing 5): IAGP from ClinVar PMID:25741868
- F10 (coagulation factor X): IAGP from ClinVar PMID:12028042
- ZNF408 (zinc finger protein 408): IAGP from ClinVar PMID:23716654
